increased lung apoptosis
Mus musculus, Mouse Genome Informatics, Mammalian Phenotype annotations of single-gene genotypes

acceleration in the timing or in the number of cells of the lung undergoing programmed cell death

Identifier: MP:0030002
Synonyms: increased pulmonary cell apoptosis
Parent terms: is a abnormal respiratory system physiology; is a increased apoptosis
Child terms with annotated genes: increased lung endothelial cell apoptosis (4)

Genes whose perturbation gives this phenotype (6):
- Fen1 (flap structure specific endonuclease 1): Fen1<tm3.1Bhsh>/Fen1<tm3.1Bhsh> PMID:17589521
- Fstl1 (follistatin-like 1): Fstl1<tm1Ajn>/Fstl1<tm1Ajn> PMID:31834999
- Stk40 (serine/threonine kinase 40): Stk40<tm1Nju>/Stk40<tm1Nju> PMID:23293024
- Il13ra2 (interleukin 13 receptor, alpha 2): Il13ra2<tm1Gru>/Il13ra2<tm1Gru> PMID:27629921
- Psen2 (presenilin 2): Psen2<tm1Bdes>/Psen2<tm1Bdes> PMID:10518543
- Tmem219 (transmembrane protein 219): Tmem219<tm1(KOMP)Vlcg>/Tmem219<tm1(KOMP)Vlcg> PMID:27629921

Further genes annotated to more specific terms (3):
Pald1, S100a1, Id1
